Relations of Homo sapiens KCTD4 in curated interaction databases, through Pathway Commons

KCTD4 interacts with CCR1 (BioGRID) [PMID 33961781]; CEP97 (BioGRID) [PMID 30404837]; DAXX (IntAct/BioGRID) [PMID 32296183]; EFHC1 (IntAct/BioGRID) [PMID 25910212, 32296183]; FER (IntAct/BioGRID) [PMID 25814554]; FXR2 (IntAct/BioGRID/HPRD) [PMID 16189514]; MYC (IntAct) [PMID 27107014]; NTAQ1 (IntAct/BioGRID) [PMID 32296183]; OR2A4 (BioGRID) [PMID 33961781]; STX17 (BioGRID) [PMID 33961781]; TNS4 (IntAct/BioGRID) [PMID 25814554].